abnormal cocaine self-administration
Rattus norvegicus, Rat Genome Database, Mammalian Phenotype annotations

any anomaly in the volitional intake of cocaine

Identifier: MP:0020905
Parent terms: is a abnormal cocaine consumption
Child terms with annotated genes: cocaine preference (1); abnormal acquisiton of operant behavior for a cocaine reinforcer (3); abnormal extinction of cocaine self-administration (1); abnormal reinstatement of an extinguished operant behavior for a cocaine reinforcer (1); abnormal cue-induced reinstatement of an extinguished operant behavior for a cocaine reinforcer (2); abnormal drug-induced reinstatement of an extinguished operant behavior for a drug reinforcer (4)

Genes whose perturbation gives this phenotype (3):
- Slc6a4 (solute carrier family 6 member 4): PMID:30144237
- Grm2 (glutamate metabotropic receptor 2): PMID:28700935
- Oprl1 (opioid related nociceptin receptor 1): PMID:27562376

Further genes annotated to more specific terms (7):
- Bdnf (brain-derived neurotrophic factor)
- Cdh13 (cadherin 13)
- Chrna5 (cholinergic receptor nicotinic alpha 5 subunit)
- Gria2 (glutamate ionotropic receptor AMPA type subunit 2)
- Grin2a (glutamate ionotropic receptor NMDA type subunit 2A)
- Pnoc (prepronociceptin)
- Trpc4 (transient receptor potential cation channel, subfamily C, member 4)
